mmu-miR-449a-5p
Mus musculus, Enrichr library miRTarBase 2017

Set type: experimentally supported targets of a microRNA
Resource: http://mirtarbase.mbc.nctu.edu.tw/

Genes (43):
Ankrd28 Bcl2 Bloc1s3 C8ORF44-SGK3 Ccnd1 Cd93 Cenpl Cercam Cnnm3 Ctsa Dnase2a Dusp11 E2f3 E2f5 Epb42 Fyco1 Sco1 Lef1 Mapre1 Mbd4 Med22 Myc Phc3 Pin1 Prex2
Rab11b Rgs17 Rheb Sema4b Shisa7 Siral2 SLC35E2B Smco1 St6galnac3 Tbc1d2 Trim36 Trmt10a Ubp1 Vps9d1 Wipf2 Ywhag ZNF317 ZNF446
